MTR4
Saccharomyces cerevisiae, YeastEnrichr library PPI Hubs BioGRID 2018

Set type: interaction partners of the named gene

Genes (66):
AIR1, AIR2, CAF40, CBC2, CDC36, CDC40, DBP10, DED1, DHH1, ESP1, GBP2, GCN1, HAS1, HMT1, HRB1, IMD3, KGD1, KGD2, LSG1, MAK21, MAK5, MLP1, MOT2, MPP6, MTR4,
NAB3, NOC4, NOG2, NOP15, NOP53, NPL3, NRD1, PAB1, PAP2, PRP43, PSO2, PUF3, RPC82, RPF2, RPL16A, RPL18A, RPL1A, RPL4B, RPM2, RRP43, RRP45, RRP46, RRP6, RRS1, RVB2,
SBP1, SCP160, SPB4, SPT5, SRB5, SSB1, SSB2, SSE2, STE4, TMA108, TMA46, TOM1, TRF5, UBP15, VAM6, YRA1
